Human coronavirus NL63: curated Gene Ontology annotations
Source: UniProt-GOA
Evidence codes: IDA direct assay; IPI physical interaction; ISS sequence or structural similarity

DNA binding (molecular function, GO:0003677)
- N (Nucleoprotein): enables, IDA PMID:25700263

RNA binding (molecular function, GO:0003723)
- N: enables, IDA PMID:25700263

host cell surface receptor binding (molecular function, GO:0046789)
- S (Spike glycoprotein): enables, IPI with UniProtKB:Q9BYF1 PMID:18343844

methyltransferase cap1 activity (molecular function, GO:0004483)
- rep (Replicase polyprotein 1ab): enables, ISS

protein binding (molecular function, GO:0005515)
- S: enables, IPI with UniProtKB:Q9BYF1 PMID:18931070; enables, IPI with UniProtKB:Q9BYF1 PMID:19901337; enables, IPI with UniProtKB:Q9BYF1 PMID:21411533
- rep: enables, IPI with UniProtKB:Q86WV6 (occurs in cytoplasm) PMID:22312431; enables, IPI with UniProtKB:Q14457 PMID:25311841; enables, IPI with UniProtKB:Q00987 (occurs in nucleus) PMID:25505178

receptor-mediated virion attachment to host cell (biological process, GO:0046813)
- S: involved in, IDA PMID:18343844

host cell cytoplasm (cellular component, GO:0030430)
- N: located in, IDA PMID:25700263
